Phosphatase and actin regulators (PHACTR)
Homo sapiens, HGNC gene groups

References: PMID:15107502.

Identifier: HGNC group 679

Members (4):
PHACTR1, PHACTR2, PHACTR3, PHACTR4
